microRNA set: WP244 Alpha 6 Beta 4 signaling pathway
Species: Homo sapiens
Database: miEAA, miRWalk Pathways mature

microRNAs (105):
- hsa-miR-29a-3p
- hsa-miR-221-3p
- hsa-miR-124-3p
- hsa-miR-16-5p
- hsa-miR-199b-5p
- hsa-miR-148b-3p
- hsa-miR-126-3p
- hsa-miR-194-5p
- hsa-miR-302a-3p
- hsa-miR-205-5p
- hsa-miR-17-5p
- hsa-miR-199a-3p
- hsa-miR-181b-5p
- hsa-miR-376a-3p
- hsa-miR-98-5p
- hsa-miR-125b-5p
- hsa-miR-7-5p
- hsa-miR-196b-5p
- hsa-miR-146b-5p
- hsa-miR-29c-3p
- hsa-miR-193a-3p
- hsa-miR-193b-3p
- hsa-miR-652-3p
- hsa-miR-320b
- hsa-miR-148a-3p
- hsa-miR-200a-3p
- hsa-miR-484
- hsa-miR-200b-3p
- hsa-miR-375-3p
- hsa-miR-24-2-5p
- hsa-miR-183-5p
- hsa-mir-31
- hsa-miR-335-5p
- hsa-miR-23b-3p
- hsa-miR-217-5p
- hsa-miR-760
- hsa-miR-26b-5p
- hsa-miR-374b-5p
- hsa-miR-30b-5p
- hsa-miR-100-5p
- hsa-miR-28-5p
- hsa-miR-302c-3p
- hsa-miR-130b-5p
- hsa-miR-93-5p
- hsa-miR-34a-5p
- hsa-miR-200c-3p
- hsa-miR-141-3p
- hsa-miR-144-3p
- hsa-miR-31-5p
- hsa-miR-125a-5p
- hsa-miR-302b-3p
- hsa-miR-615-3p
- hsa-miR-17-3p
- hsa-miR-24-3p
- hsa-miR-133a-3p
- hsa-miR-769-5p
- hsa-let-7e-5p
- hsa-miR-15b-5p
- hsa-miR-32-5p
- hsa-miR-320c
- hsa-miR-122-5p
- hsa-miR-31-3p
- hsa-miR-204-5p
- hsa-miR-30a-5p
- hsa-miR-423-3p
- hsa-miR-99b-5p
- hsa-miR-23a-3p
- hsa-miR-99a-5p
- hsa-miR-21-5p
- hsa-miR-30c-5p
- hsa-miR-138-5p
- hsa-miR-320a-3p
- hsa-miR-744-5p
- hsa-miR-10b-5p
- hsa-miR-483-5p
- hsa-miR-429
- hsa-miR-92a-3p
- hsa-miR-296-3p
- hsa-miR-33a-5p
- hsa-miR-500a-3p
- hsa-miR-505-3p
- hsa-miR-10a-5p
- hsa-miR-145-5p
- hsa-miR-451a
- hsa-miR-29b-3p
- hsa-miR-223-3p
- hsa-let-7c-5p
- hsa-miR-96-5p
- hsa-miR-149-3p
- hsa-miR-92b-3p
- hsa-miR-152-3p
- hsa-miR-1-3p
- hsa-miR-101-3p
- hsa-miR-181a-5p
- hsa-miR-142-3p
- hsa-miR-218-5p
- hsa-miR-489-3p
- hsa-miR-155-5p
- hsa-miR-302d-3p
- hsa-miR-181d-5p
- hsa-let-7b-5p
- hsa-let-7a-5p
- hsa-miR-766-3p
- hsa-miR-185-5p
- hsa-miR-143-3p
